Organism: Rattus norvegicus
Source: Rat Genome Database disease ontology annotations
Evidence codes: ISO sequence orthology; ISS sequence or structural similarity

Genes annotated directly (1):
- Cabp2 (calcium binding protein 2): ISO from OMIM; ISO from ClinVar PMID:24033266; ISS from MouseDO

Disease: autosomal recessive nonsyndromic deafness 93
An autosomal recessive nonsyndromic deafness that has material basis in mutation in the CABP2 gene on chromosome 11q13.
Identifier: DOID:0110537
Synonyms: autosomal recessive deafness 93; AUTOSOMAL RECESSIVE NONSYNDROMIC HEARING LOSS 93; CABP2-RELATED CONDITION; CABP2-RELATED DISORDERS; DFNB93
Parent terms: is a autosomal recessive nonsyndromic deafness
